endothelin A receptor binding
Macaca mulatta, Gene Ontology annotations

Binding to an endothelin A receptor.

Identifier: GO:0031707
Synonyms: endothelin-1 receptor binding
Parent terms: is a bombesin receptor binding
Aspect: molecular function
Evidence codes: IBA biological aspect of ancestor; IEA electronic annotation

Genes annotated directly (1):
- EDN1 (endothelin 1): enables, IBA; IEA
